# von Willebrand's disease

Organism: Homo sapiens
Source: Rat Genome Database disease ontology annotations
Evidence codes: IAGP association of genotype and phenotype; IDA direct assay; IEA electronic annotation; ISO sequence orthology; ISS sequence or structural similarity

A hemophilia that is a hereditary abnormality which slows the blood clotting process. It arises from a qualitative or quantitative deficiency of von Willebrand factor (vWF), a multimeric protein that is required for platelet adhesion.

Genes annotated directly (3):
- F3 (coagulation factor III, tissue factor): IDA PMID:4546024
- TUBB1 (tubulin beta 1 class VI): IAGP from ClinVar PMID:25741868
- VWF (von Willebrand factor): IAGP from ClinVar; IAGP from ClinVar PMID:10669167; IAGP from ClinVar PMID:10777573; 44 more | treatment, IDA PMID:26239086

Further genes annotated to more specific terms (6):
ITGA2, PLAT, ITGA2B, F8, CDH15, GP1BA

Identifier: DOID:12531
Synonyms: Angiohemophilia; angiohemophilias; HEREDITARY VON WILLEBRAND DISEASE; Vascular Hemophilia; Vascular Hemophilias; vascular pseudohemophilia
Parent terms: is a hemophilia; is a blood platelet disease; is a Inherited Blood Coagulation Disease; is a Coagulation Protein Disorders
Child terms with annotated genes: von Willebrand's disease 1 (5); von Willebrand's disease 2 (3); von Willebrand's disease 3 (1); platelet-type bleeding disorder 3 (1); Von Willebrand Factor, Deficiency (1)
